# complement component C3b receptor activity

Organism: Homo sapiens
Source: Gene Ontology annotations
Aspect: molecular function
Evidence codes: IDA direct assay

Combining with the C3b product of the complement cascade and transmitting the signal from one side of the membrane to the other to initiate a change in cell activity.

Genes annotated directly (1):
- CR1 (complement C3b/C4b receptor 1 (Knops blood group)): enables, IDA PMID:2972794

Identifier: GO:0004877
Parent terms: is a opsonin receptor activity; is a complement receptor activity
